Organism: Homo sapiens
Source: Harmonizome dataset Pathway Commons Protein-Protein Interactions
Set type: interacting protein
Association: protein-protein associations from low-throughput or high-throughput protein-protein interaction data
Measurement: association by data aggregation

Genes (457):
KRT13 RPS18 SFPQ RPL34 CLTCL1 STIP1 ARG1 KRT71 HSPB1 DSP LRRC15 MTPN DDX24 RPLP0 GTF3C3 TGM3 DNAJC10 FUS MARS1 KRT5 SSBP1 KRT35 DYNC1LI1 NOM1 HNRNPA1
CCT6A RPL22 TUBB4B KRT9 PFN2 PRDX3 RCBTB1 PURA RPL4 DOK1 PRKCI C1QBP HSPA1B EWSR1 GABARAP UNC80 RPL5 SLC25A3 KRT24 TNRC6B RFC2 NOP2 ATP5F1A HSP90B1 KRT6C
PFN1 RPS8 TBC1D2B RTRAF KRT6B LGALS3BP JUP ILF2 PDIA3 THOC6 NUDT21 RO60 HSPA4 KRT85 FAU RPL14 CAD NUP210 PKM RPL13 DHX36 ATP5F1B KRT6A RAE1 ACTB
RPS16 GPI DDX3X SNRPC PRPF6 RRP1 SEC23A HNRNPAB GTPBP4 MAP1B SSB H2AC4 NCBP1 RPS6 PRPF19 SRSF4 CANX HNRNPUL1 TXN RSL1D1 KRT76 HYOU1 SNRPD2 HNRNPF LANCL1
PRPH NEDD4 DDX17 NPM1 RPL13A RPL28 PPIA PRDX4 NELFCD STBD1 RPL18 AZGP1 ENO1 DPF2 TUBA4A IGF2BP1 VSIG8 PRDX1 TMC1 TCP1 HSPE1 HSPA8 XRN2 MPP2 RANBP6
EEF1A1 CKB RPL35A RBM4B PABPC4 NIPSNAP2 IPO5 SEC23B IGF2BP3 RPS3 CTSA NAP1L1 AGO2 CARM1 HSPD1 WBP2 SERPINH1 MAP1LC3B ILF3 SYNCRIP PHB2 KRT75 KRT31 XRCC6 CTPS1
PKP1 SNRNP70 WDR62 H1-2 RPL27 UBA5 PRPF38B RFC4 RPL3 RPL19 TGM1 SRSF5 HSP90AA1 CCT2 PACS1 GUCY2F TARDBP TIAL1 PPP1CC ACTA2 DHX30 EEF1A2 KRT33B TRIM45 SPTBN1
SMARCC1 DSG1 RPL23A CCT3 POLR2E RPL6 PPP3CB GSTP1 TUBB KYAT3 PLOD1 TUBB1 TIA1 SNRPE ANKFY1 LARP1 RPS24 PABPC1 RFC1 RPS17 FLG2 MCCC2 RTCB SEC24C EEF2
PTBP1 ALDH3A2 RBM28 STRBP RPL30 KRT1 DDX5 HNRNPK EIF4A1 HSP90AB1 EIF2AK2 ALB ENO2 SNRPD1 TP53BP1 NUCLEOLIN S100A9 GRWD1 PEBP1 GFAP TK1 TRIM28 PRMT1 CALR PRKDC
LIN7A UBC RBM39 RPS23 HADHB PDIA6 SRSF11 SMARCA4 EPRS1 CPSF6 SERBP1 AGL KHSRP RCN2 RPS13 HNRNPD RPL24 H2BC13 RPS25 RPL7 RPL21 SMARCB1 RBMXL2 PYGL SQSTM1
HSPA1L DHX15 DGAT2L7P SRSF1 U2AF1 CDC5L TAF15 FTSJ3 U2AF2 SNRPG PRDX6 MDH2 HSPA5 DUT IMPDH2 TRAP1 PSPC1 TUFM GPC6 HSP90AA2P HNRNPM RPS11 RPS20 H2BC21 RPS15A
CDSN WDR77 PWP1 HNRNPH3 SSR4 HNRNPH1 C8orf33 PDCD6 PLOD3 TFG KRT3 SNRNP27 H4C6 KEAP1 SRSF10 TUBA1C HSPH1 KRT78 HNRNPR ATG7 IRGQ G3BP1 ATG3 H1-10 LYAR
KRT14 TUT4 CCT7 HNRNPA0 HSF1 GAPDH YWHAZ PPP2R1A KRT82 XRCC5 SMC1A YBX3 TOP1 RANBP2 PUF60 DDX1 PABPN1 ANK2 RPS5 TRIM21 EFTUD2 RPL10A RPS10 AAK1 RPS2
AGO1 SRSF3 CLTC HNRNPC RPL36 EEF1B2 DAP3 SNRPB RPL10L RPS4X YAE1 RPS7 RPLP2 HSPA4L P4HB CAPZB TSLIG3A DNAJA1 UBA52 TMEM160 DDX21 TRA2A MATR3 PSEN2 VIM
RPL11 NBR1 FTO SLC25A5 NIPSNAP1 SPTAN1 RPL31 NOC3L PCMT1 HNRNPU BCL2L2-PABPN1 PLIN3 RPL12 DSG4 DOK7 GABARAPL2 KRT16 PDCD4 GM2A TBXA2R HNF4A SRSF7 RPL15 HSPA6 NUP88
CKAP4 SRP9 PAXIP1 TSR2 RPLP1 YBX1 ELAVL1 NEK9 EEF1G ATG16L1 KRT2 HSD17B10 RAB11FIP5 RPTN NUDT1 NAP1L4 C18orf32 MYBBP1A DHPS HNRNPH2 RPL7A EXOSC3 RPL23 HNRNPL SNRPA
SNRPF LUC7L2 EBNA1BP2 HNRNPA3 SNRNP200 SMARCC2 KARS1 G3BP2 PHB1 STRAP MIF HNRNPDL WDR5 PLRG1 SDHA CSTA RPL8 SF3B4 ALYREF PDXK TTBK2 YWHAE HNRNPA2B1 PAICS KRT77
SNRPD3 ACTBL2 RPL10 PAIP2 KRT10 ZNF638 NFKB1 GARS1 DLST PHGDH CHTOP ACAT1 RBBP4 ATP6V1G2 HADHA PRDX2 HSPA7 KRT80 DAZAP1 ATG4B MOV10 SRSF2 SERPINB3 CUL3 HACD3
RBM34 RPS9 RPS19 UBD HSPA9 AHSA1 DHX9

Gene set: AAMP
angio-associated, migratory cell protein. The gene is a member of the immunoglobulin superfamily. The encoded protein is associated with angiogenesis, with potential roles in endothelial tube formation and the migration of endothelial cells. It may also regulate smooth muscle cell migration via the RhoA pathway. The encoded protein can bind to heparin and may mediate heparin-sensitive cell adhesion. [provided by RefSeq, Oct 2014] (NCBI Entrez Gene Database, 14)
Link: http://www.ncbi.nlm.nih.gov/gene/14
